MSH5 (Saccharomyces cerevisiae): relations recorded in curated interaction databases

MSH5 interacts with CST9 (IntAct/BioGRID) [PMID 10943844]; MRE11 (IntAct/BioGRID) [PMID 10688190]; MSH4 (IntAct/BioGRID) [PMID 9374523, 11283351]; NDC80 (IntAct/BioGRID) [PMID 10688190]; SRP54 (BioGRID) [PMID 21765803].
MSH5 is in a complex with MSH4 (IntAct) [PMID 14681455, 17674148, 26686657].